microRNA set: foregut morphogenesis (GO:0007440)
Species: Rattus norvegicus
Database: miEAA, GO Annotations indirect mature

microRNAs (2):
rno-miR-34a-3p rno-miR-34a-5p
